Organism: Homo sapiens
Source: Probes & Drugs

Targets (5):
- ALOX15 (arachidonate 15-lipoxygenase): biochemical pActivity 6.3
- AMPC: biochemical pActivity 4.25
- FBXO3 (F-box protein 3): biochemical pActivity 4.75
- PTPN11 (protein tyrosine phosphatase non-receptor type 11): biochemical pActivity 5.0
- TSHR (thyroid stimulating hormone receptor): biochemical pActivity 4.6

Compound: PD231982
